# 1,2-diacylglycerol 3-beta-galactosyltransferase activity

Organism: Arabidopsis thaliana
Source: Gene Ontology annotations
Aspect: molecular function
Evidence codes: EXP inferred from experiment; IBA biological aspect of ancestor; IDA direct assay; IEA electronic annotation; IMP mutant phenotype

Catalysis of the reaction: 1,2-diacyl-sn-glycerol + UDP-D-galactose = 1,2-diacyl-3-beta-D-galactosyl-sn-glycerol + H+ + UDP.

Genes annotated directly (3):
- MGDC (monogalactosyldiacylglycerol synthase type C): enables, IDA PMID:11553816; IEA; IBA
- MGD2 (monogalactosyldiacylglycerol synthase 2): enables, IDA PMID:11553816; IEA; IBA
- MGD1 (monogalactosyl diacylglycerol synthase 1): enables, IMP PMID:10869420; IDA PMID:11553816; EXP PMID:20023301; EXP PMID:26935252; 1 more

Identifier: GO:0046509
Synonyms: MGDG synthase activity; monogalactosyldiacylglycerol synthase activity; UDP galactose-1,2-diacylglycerol galactosyltransferase activity; UDP-galactose-diacylglyceride galactosyltransferase activity; UDP-galactose:diacylglycerol galactosyltransferase activity; uridine diphosphogalactose-1,2-diacylglycerol galactosyltransferase activity
Parent terms: is a UDP-galactosyltransferase activity
